PCBD1 (pterin-4 alpha-carbinolamine dehydratase 1)
Homo sapiens, TFLink, small- and large-scale evidence

Targets (1):
FXYD2
